Regulator: MAF (MAF bZIP transcription factor)
Organism: Homo sapiens
Source: RegNetwork

Targets (18):
CCND2, CREBBP, EP300, ETS1, FOS, GCLC, IL4, IL5, ITGB7, JUN, MAF, MAFA, MAFG, MMP13, MYB, SMARCA5, SOX9, USF2
